Organism: Homo sapiens
Source: Rat Genome Database disease ontology annotations
Evidence codes: IAGP association of genotype and phenotype; IEP expression pattern; ISO sequence orthology

Genes annotated directly (17):
- HRG (histidine rich glycoprotein): disease progression, IEP PMID:16774841
- MMP9 (matrix metallopeptidase 9): disease progression, IEP PMID:16774841
- GLUL (glutamate-ammonia ligase): IEP PMID:35667160
- FTO (FTO alpha-ketoglutarate dependent dioxygenase): IAGP PMID:36894991
- NR1H3 (nuclear receptor subfamily 1 group H member 3): exacerbates, IAGP PMID:35907563
- PCSK5 (proprotein convertase subtilisin/kexin type 5): IEP PMID:14970114
- KMT2D (lysine methyltransferase 2D): severity, IEP PMID:26764138
- SIRT1 (sirtuin 1): IEP PMID:23224247
- AGXT2 (alanine--glyoxylate aminotransferase 2): IAGP PMID:25620171
- ITLN1 (intelectin 1): severity, IEP PMID:24956535
- RBP4 (retinol binding protein 4): severity, IEP PMID:24956535
- PHACTR1 (phosphatase and actin regulator 1): severity, IAGP PMID:31200082
- GPX3 (glutathione peroxidase 3): IEP PMID:32862561
- CCN1 (cellular communication network factor 1): IEP PMID:16774841
- FGF21 (fibroblast growth factor 21): IEP PMID:23887638
- IFNB1 (interferon beta 1): ameliorates, ISO PMID:17466308
- HSPA1B (heat shock protein family A (Hsp70) member 1B): IAGP PMID:15992611

Disease: Carotid Atherosclerosis
A thickening and loss of elasticity of the walls of carotid arteries that occurs with formation of ATHEROSCLEROTIC PLAQUES within the ARTERIAL INTIMA.
Identifier: DOID:9006778
Synonyms: Atherosclerotic Disease of the Carotid Artery; carotid atheroscleroses
Parent terms: is a carotid stenosis; is a atherosclerosis
